Structure: lepidotrichium
Species: Danio rerio
Database: Alliance of Genome Resources curated wild-type expression
Description: Dermal bone that is rod-like, formed and usually contained in a fin membrane, and jointed to or adjacent to distal radials. They are bilaterally paired.  Lepidotrichia are formed from paired hemitrichia surrounding actinotrichia. There are usually two more lepidotrichia than distal radials.
Identifier: ZFA:0001554
Synonyms: fin ray; lepidotrichia
Parent terms: is a dermal bone
Child terms with annotated genes: dorsal fin lepidotrichium (4); anal fin lepidotrichium (7); caudal fin lepidotrichium (12); pectoral fin lepidotrichium (4); pelvic fin lepidotrichium (2); lepidotrichium joint (1)
Aspect: zebrafish anatomy

Genes expressed here (5):
- col10a1a (collagen, type X, alpha 1a): (Adult, RNA in situ) PMID:19632218
- col2a1a (collagen, type II, alpha 1a): (Adult, RNA in situ) PMID:19632218
- fosl2 (FOS like 2, AP-1 transcription factor subunit): (Larval:Day 4, RNA in situ) PMID:36077499
- sp7 (Sp7 transcription factor): (Adult, RNA in situ) PMID:19632218
- tbx15 (T-box transcription factor 15): (Juvenile:Days 30-44, RNA in situ) PMID:12175500

Further genes annotated to more specific terms (16):
- sox9a (SRY-box transcription factor 9a)
- wnt9b (wingless-type MMTV integration site family, member 9B)
- bmp4 (bone morphogenetic protein 4)
- scxa (scleraxis bHLH transcription factor a)
- fosb (FosB proto-oncogene, AP-1 transcription factor subunit)
- nog3 (noggin 3)
- bmp2b (bone morphogenetic protein 2b)
- evx1 (even-skipped homeobox 1)
- edar (ectodysplasin A receptor)
- sod3b (superoxide dismutase 3, extracellular b)
- shha (sonic hedgehog signaling molecule a)
- bglap (bone gamma-carboxyglutamate protein)
- chrd (chordin)
- dlx5a (distal-less homeobox 5a)
- adamts9 (ADAM metallopeptidase with thrombospondin type 1 motif, 9)
- apoeb (apolipoprotein Eb)
